Relations of Homo sapiens KRTCAP2 in curated interaction databases, through Pathway Commons

KRTCAP2 interacts with ANO6 (BioGRID) [PMID 33961781]; APOB (BioGRID) [PMID 33961781]; APP (BioGRID) [PMID 21832049]; ASXL2 (BioGRID) [PMID 35271311]; ATL2 (BioGRID) [PMID 33961781]; ATL3 (BioGRID) [PMID 33961781]; ATP12A (BioGRID) [PMID 33961781]; ATP13A3 (BioGRID) [PMID 33961781]; CANX (BioGRID) [PMID 35271311]; CDS1 (BioGRID) [PMID 33961781]; CERS6 (BioGRID) [PMID 33961781]; CFTR (IntAct) [PMID 36012204]; CREB3 (IntAct/BioGRID) [PMID 21516116]; CXCR4 (BioGRID) [PMID 33961781]; DAD1 (BioGRID) [PMID 35271311]; DDOST (BioGRID) [PMID 22266900, 35271311]; DRG1 (BioGRID) [PMID 35271311]; DSG2 (BioGRID) [PMID 35271311]; FKBP8 (BioGRID) [PMID 35271311]; GNA13 (BioGRID) [PMID 33961781]; HSCB (IntAct/BioGRID) [PMID 28380382]; IFITM1 (BioGRID) [PMID 33961781]; IGHM (BioGRID) [PMID 33961781]; INTS1 (BioGRID) [PMID 33961781]; INTS12 (BioGRID) [PMID 33961781].
KRTCAP2 interacts with KAT6A (BioGRID) [PMID 35271311]; LPCAT3 (BioGRID) [PMID 33961781]; MARCHF6 (BioGRID) [PMID 33961781]; MLEC (BioGRID) [PMID 35271311]; MT-ND5 (BioGRID) [PMID 33961781]; NCAM1 (BioGRID) [PMID 33961781]; NDUFAF1 (BioGRID) [PMID 33961781]; OST4 (BioGRID) [PMID 35271311]; OSTC (BioGRID) [PMID 33961781, 35271311]; PGRMC1 (BioGRID) [PMID 35271311]; PICALM (BioGRID) [PMID 35271311]; PIGN (BioGRID) [PMID 33961781]; PLAGL1 (BioGRID) [PMID 35271311]; PLSCR1 (BioGRID) [PMID 33961781]; POR (BioGRID) [PMID 35271311]; PROM1 (IntAct) [PMID 23084749]; RAB2A (BioGRID) [PMID 35271311]; RAB5IF (IntAct) [PMID 17353931]; RABAC1 (BioGRID) [PMID 33961781]; RACK1 (BioGRID) [PMID 35271311]; RAP2B (BioGRID) [PMID 33961781]; RBM14 (BioGRID) [PMID 35271311]; RBM42 (BioGRID) [PMID 35271311]; REEP5 (BioGRID) [PMID 33961781]; REEP6 (BioGRID) [PMID 33961781].
KRTCAP2 interacts with RMND1 (BioGRID) [PMID 33961781]; RPN1 (BioGRID) [PMID 35271311]; RPN2 (BioGRID) [PMID 34079125, 35271311]; SCLT1 (IntAct/BioGRID) [PMID 26638075]; SHD (IntAct/BioGRID) [PMID 25814554]; SLC22A1 (BioGRID) [PMID 31318583]; SLC22A2 (BioGRID) [PMID 31318583]; SLC26A6 (BioGRID) [PMID 33961781]; SLC30A5 (BioGRID) [PMID 33961781]; SLC44A5 (BioGRID) [PMID 33961781]; SLC4A2 (BioGRID) [PMID 33961781]; STT3A (BioGRID) [PMID 22266900, 35271311]; STT3B (BioGRID) [PMID 22266900]; TCTN2 (IntAct/BioGRID) [PMID 26638075]; TCTN3 (IntAct/BioGRID) [PMID 26638075]; TGOLN2 (BioGRID) [PMID 35696571]; TIA1 (BioGRID) [PMID 35271311]; TMEM43 (BioGRID) [PMID 35271311]; TMPO (BioGRID) [PMID 35271311]; TMX1 (BioGRID) [PMID 35271311]; TSC22D1 (IntAct) [PMID 17353931]; VAPA (BioGRID) [PMID 35271311]; VHL (IntAct) [PMID 17353931]; VRK2 (BioGRID) [PMID 35271311].